B cell, Subcutaneous adipose tissue
Mus musculus, CellMarker 2.0

Cell Ontology: CL:0000236
Papers: Asc-1 regulates white versus beige adipocyte fate in a subcutaneous stromal cell population. Nature communications 2021 (PMID 33707431)
Tissue: Subcutaneous adipose tissue
Condition: normal

Marker genes (1):
- Cd19 (CD19 antigen): experiment (PMID 33707431)
